Organism: Homo sapiens
Source: ChEA3 tissue library, breast
Content: genes co-expressed with the factor in samples of this tissue

Co-expressed genes (300):
CTC1, SCAND3, RABGGTB, C12orf57, TAF1D, SETP5, CDC5L, TEX101, MTRNR2L3, NDUFS7, CCNL1, TMEM107, SNHG32, AC003002.6, ERHP1, FCGR2A, RP11-490G8.1, HINT3, U91328.2, KRT8P48, RP1-99E18.2, DPP9, BLTP3A, CKS1BP6, SLX9P1,
NOP56, UBE2V2P4, EIF4A2, SUMO2P1, ZNF638, RP11-248E9.7, RP11-112J1.3, GLUD1P4, DPPA3P1, CTD-2049O17.1, ANKRD36BP1, RP11-220H4.6, C19orf48P, RP11-603J24.7, EZH2P1, LSM3P3, RLIMP2, RP11-701H24.9, RPF2P1, RP11-445J14.1, RBMX, RP11-1084J3.3, RP11-130L8.3, RP11-819M15.1, H2BC8,
RP11-529H20.3, RP11-480D4.4, FEZF2, RP5-837M10.1, BNIP3P1, PRELID1P3, VTI1BP4, CCAR1, SIAE, RP3-455J7.3, AC111155.1, RPL14P1, VDAC1P10, RP11-382B18.3, AK2P2, OR5H5P, RP11-336N8.4, CTD-2287O16.3, AC016292.3, RP11-618P17.4, RP11-1017G21.3, GAPDHP59, RP11-689J19.1, RP11-533F5.2, GTSF1L,
RP11-93L14.1, AC097533.1, GNPTAB, CHCHD2P6, RPS3AP54, UBE2HP1, RPL26P30, UBE2L2, MEIS2, RP11-1394O16.1, OR7E2P, C4orf51, HSD3B1, RP11-47F1.1, RP11-198M15.1, AC138645.2, ZNF75A, GS1-594A7.5, RP3-514P16.1, DCAF13P1, RP11-383J24.2, RPL7P21, CBX3P5, RP11-312J18.5, CDK5P1,
UBE2MP1, CSKMT, RP11-64D22.5, RHEBP1, RP1-34B20.21, RP11-318K12.1, OR51B2, RP11-281O15.2, HNRNPA1P7, DDX18P5, FBXO36P1, SYT14P1, AC005488.11, AC007899.3, RP11-15J10.1, POLHP1, YPEL5P2, RP11-1217F2.1, HTR3C, XXBAC-B562F10.12, CYCSP24, HNRNPA3P6, GCNT1P1, AP000797.2, RP11-140L24.4,
SLC25A51P3, RP5-1100H13.3, THAP12P2, MTND5P13, TMT1AP1, CTA-313A17.2, KRT8P25, SETP10, TPRKBP2, MC4R, HS6ST1P1, MTND4P13, LRCOL1, PMS2P10, RP1-315G1.1, RASGEF1C, ZNF285BP, RP11-345I18.4, RP11-430L17.1, RP11-277B15.1, UBAP2, AC008592.3, CTD-2319I12.10, CTAGE12P, RP13-582O9.6,
RP11-219G10.1, GLP2R, ADCY10P1, RP11-90P5.1, CTD-2207O23.12, AL022397.1, RP3-468K18.5, MIGA1, CTC-459F4.6, FSD2, DPY19L1P2, PKNOX2, RANBP1, RP11-631M21.7, RPS13P2, EIF2S3B, RP11-58K22.2, RP11-87C12.2, KB-67B5.12, GOT1L1, METTL8P1, RP11-109L13.5, AC005822.1, FRG1KP, ANKRD66,
ZMYM2, EIF1P7, RPS2P52, RP11-1217F2.9, AC091492.2, HNRNPA1P10, ADCY9, RP11-627K11.5, RP11-305B6.1, EIF4EP2, PDE4DIPP4, OR7E136P, RP5-1065J22.4, RP1-232L22__B.1, CALR3, RPL9P25, HSPA8P18, AC026271.5, RP11-378J18.10, AC073135.2, RPL17P17, MARK2P9, RP13-638C3.6, IGLVI-38, CTD-2213F21.1,
RPL9P28, LNP1, RP11-618N24.1, TIMM17BP1, RBMS2P1, RPL15P2, PIN4P1, SETP3, ALG1L9P, ZNF546, MTND2P9, ACSBG2, TMED6, TVP23CP1, KRT18P63, RP11-20I20.1, NOP58, OR2BH1P, SUMO2P14, FDPSP2, SAMD11P1, RP11-572F4.1, RP11-932O9.3, IGHVIII-5-1, ABC12-47043100G14.2,
AC005042.1, AC006499.9, AC007742.3, AC008622.1, AC008641.1, AC010518.2, AC011380.1, AC012363.1, AC016734.1, AC018902.1, AC022210.1, AC026449.1, AC055866.1, AC069499.1, AC073130.2, AC098784.1, AC104581.1, AC105009.1, AL135842.1, AL138751.1, AL158839.1, AL356135.1, AP001888.1, CDY17P, CH17-184J24.2,
CH17-184J24.3, CH17-184J24.4, CH17-220P3.1, CH17-220P3.2, CH17-220P3.3, CR759815.1, CR847794.1, GPM6BP1, GPM6BP2, GU182354.3, GU182358.3, HSFY6P, HSFY7P, HSFY8P, IGHD1-1, IGHD1-14, IGHD1-20, IGHD1-26, IGHD1-7, IGHD1OR15-1A, IGHD1OR15-1B, IGHD2-21, IGHD2-8, IGHD4-11, IGHD4-17,
IGHD4-23, IGHD4-4, IGHD4OR15-4A, IGHD4OR15-4B, IGHD5-12, IGHD5-18, IGHD5-24, IGHD5-5, IGHD5OR15-5A, IGHD5OR15-5B, IGHD6-13, IGHD6-19, IGHD6-25, IGHD6-6, IGHD7-27, IGHVII-15-1, IGHVIII-22-2, MICG, NMTRS-TGA3-1, OFD1P13Y, RAB9AP2, RAB9AP5, RP1-66C13.2, RP11-145M9.2, RP11-157B13.10

Transcription factor: HES7 (hes family bHLH transcription factor 7)
